Organism: Caenorhabditis elegans
Source: Alliance of Genome Resources disease annotations
Evidence codes: IEA electronic annotation

Associated genes (1):
- phka-1 (Phosphorylase b kinase regulatory subunit;putative phosphorylase b kinase regulatory subunit alpha): implicated via orthology, IEA based on PHKA1 (Hsa), Phka1 (Mmu)

Disease: glycogen storage disease IXD
A glycogen storage disease IX that is characterized by X-linked inheritance of variable exercise-induced muscle weakness or stiffness that has material basis in mutation in the PHKA1 gene on chromosome Xq13.
Identifier: DOID:0111040
Synonyms: glycogenosis due to muscle phosphorylase kinase deficiency; glycogenosis type 9D; glycogenosis type 9E; glycogenosis type IXd; glycogenosis type IXe; glycogen storage disease due to muscle phosphorylase kinase deficiency
Parent terms: is a glycogen storage disease IX; is a X-linked recessive disease
